Organism: Homo sapiens
Source: Harmonizome dataset JASPAR Predicted Transcription Factor Targets
Set type: transcription factor
Association: target gene-transcription factor associations predicted using known transcription factor binding site motifs
Measurement: association by computational motif search

Genes (1349):
A1BG, AADAC, AAMDC, AANAT, AASS, ABCC6, ABCC8, ABCG5, ABLIM1, ABR, ACAP1, ACBD4, ACE, ACKR1, ACKR5, ACOT6, ACP2, ACTB, ACTL10, ACTL6A, ACTN1, ACTR5, ACY1, ADAM10, ADAM15,
ADAMTS1, ADAMTS10, ADAMTSL5, ADCY2, ADD1, ADGRG1, ADISSP, ADSL, AGAP2, AGAP4, AGAP7P, AGAP9, AGO3, AGPAT3, AGPAT5, AGTRAP, AHCYL2, AHRR, AIF1, AIFM1, AIFM3, AK4, ALDH3B1, ALDH9A1, ALG13,
ALG1L2, ALK, ALKBH2, ALKBH6, ALOX15, ALPP, ALS2CL, ALYREF, ANK2, ANKRD6, ANO10, ANO9, AP1G1, AP1S1, APC2, APH1B, APLF, APOBEC3H, APOBR, APOC2, APOL1, ARAF, ARAP1, ARFGAP3, ARFIP2,
ARG2, ARHGAP27, ARHGAP30, ARHGAP8, ARHGDIG, ARHGEF16, ARHGEF18, ARHGEF25, ARHGEF37, ARID5A, ARL17A, ARL17B, ARL4C, ARL4D, ARMS2, ARPC1A, ARRB1, ARRDC1, ARVCF, ASIC3, ASTN2, ATAT1, ATF1, ATF7IP2, ATN1,
ATP1A3, ATP2B2, ATP5MG, ATXN10, ATXN7L1, ATXN7L3, AXIN1, B3GALNT2, B3GLCT, B4GALNT2, B4GALT5, BACE2, BAK1, BBC3, BBLN, BCAM, BCAN, BCAR1, BCL3, BCL6, BID, BLTP3B, BNIP3, BOLA1, BRD9,
BRINP3, BTBD19, BTC, BTK, C10orf95, C11orf52, C19orf33, C1QBP, C1QC, C1QL3, C1QTNF12, C2CD2, C3, C5orf24, C8orf33, C8orf74, C8orf82, C9, CA11, CA7, CACNA1F, CACNA1S, CADPS2, CAGE1, CALCR,
CALML3, CALML4, CALR, CAMK1G, CAMK2A, CAMKK1, CAPN12, CAPN14, CAPN2, CAPNS1, CAPS, CARD9, CARNMT1, CASD1, CASP8AP2, CASQ1, CATIP, CATSPERG, CBARP, CBLC, CBLN3, CBS, CCDC120, CCDC121, CCDC142,
CCDC154, CCDC22, CCDC43, CCDC9B, CCL17, CCL21, CCT4, CCT6A, CD160, CD244, CD248, CD37, CD4, CD55, CD63, CD72, CD80, CD82, CD9, CDH11, CDH15, CDH22, CDHR5, CDIP1, CDK2,
CEBPE, CENPM, CEP295, CEP72, CEP89, CFAP20, CFAP46, CFLAR, CFP, CGB1, CGB7, CHD4, CHERP, CHI3L2, CHID1, CHMP2A, CHRNA2, CHRNA3, CHRNB1, CHST3, CIDEC, CIMIP1, CINP, CISH, CIZ1,
CKMT1A, CKMT1B, CLCNKB, CLDN14, CLDN15, CLDN19, CLDN3, CLDN5, CLDN7, CLDND1, CLDND2, CLEC18A, CLK3, CLN3, CLPTM1L, CMTM3, CMTM5, CNFN, CNOT12, CNTNAP5, COL11A2, COL18A1, COL9A3, COQ7, CORO2B,
COX6B2, CPEB1, CPN1, CPSF4, CPT1B, CREB3L3, CRYBB1, CRYL1, CSDC2, CSHL1, CSK, CSRP1, CST5, CSTB, CTBP2, CTBS, CTIF, CTRC, CTSS, CTXN1, CUEDC1, CUEDC2, CWC27, CX3CL1, CX3CR1,
CXCL3, CXCR5, CXCR6, CYB561, CYB561A3, CYB5A, CYB5R3, CYP1A1, CYP2W1, CYP4F12, CYTH1, DAG1, DAGLB, DBNDD2, DCAKD, DDIT3, DDN, DDT, DDTL, DDX11, DDX21, DEFB106B, DENND2C, DENND4C, DERL3,
DGAT2L6, DGCR6L, DGKA, DGKZ, DHDH, DHRSX, DHX16, DIP2B, DIPK1B, DISP1, DLG3, DLK2, DLL3, DLX4, DMKN, DMRTC1, DMRTC1B, DMTN, DNAH1, DNAJA1, DNAJA2, DNAJB12, DNAJB5, DNAJC10, DNAJC5,
DNAJC7, DNALI1, DNASE1L1, DND1, DNMT3A, DNMT3L, DOCK11, DOHH, DPEP3, DPPA2, DRAM1, DRG2, DTX3, DUSP15, DUT, DUX4L7, DYRK2, E2F4, ECEL1, ECI1, EDN3, EEF1A2, EFCAB12, EFHC1, EFNA5,
EGLN2, EGR3, EHF, EIF3K, ELAVL1, ELK1, ELMO3, EMG1, EMX1, ENDOG, ENG, ENPP7, EOLA1, EPHX3, EPN2, EPX, ERGIC1, ERICH4, ESPL1, ESPNL, ETF1, EVX1, EXOC3L1, EXTL1, F2,
FAAP24, FABP3, FADD, FADS2, FAM110B, FAM111A, FAM178B, FAM186B, FAM217B, FAM218A, FAM234B, FAM25A, FAM25C, FAM25G, FAM89A, FAM9B, FANCE, FARSB, FBLIM1, FBLN2, FBN1, FBN3, FBRS, FBXL16, FBXO24,
FBXO7, FBXW7, FCAR, FCGBP, FCHO1, FCHSD2, FDFT1, FECH, FERMT3, FGF1, FGFBP2, FGFR1, FHL1, FLI1, FLII, FLVCR2, FMO4, FOLR3, FOS, FOXA2, FPR2, FSCN1, FSD1, FSD1L, FTL,
FTSJ1, FUBP3, FUT9, FXYD1, FZD8, GABRA2, GABRB3, GAL, GALK1, GALM, GALT, GANAB, GAPDH, GAREM2, GARIN3, GARIN6, GARS1, GAS2, GAS7, GAST, GATAD2B, GCDH, GDA, GDAP2, GDF2,
GDPD3, GH2, GHDC, GIMAP8, GIT1, GJA8, GJB6, GLIS2, GLRA1, GMPPA, GNAI2, GNB3, GNG7, GNGT2, GNRH2, GOLGA7, GPA33, GPANK1, GPATCH8, GPC1, GPI, GPR137, GPR17, GRAMD1A, GRAMD2A,
GRB10, GRM7, GRTP1, GRWD1, GSDMD, GTF2H2, GTF2H2C, GTF2H2C_2, GTF2I, GTF3C5, GTPBP2, GUCA1A, GULP1, GZMM, HAND2, HAUS7, HAX1, HBA1, HBA2, HCFC2, HDC, HEBP2, HEMK1, HHIPL2, HJV,
HMGN2, HNF4A, HNRNPM, HOMER3, HOXB1, HOXB2, HOXB7, HOXC10, HOXC11, HOXC4, HOXC6, HP1BP3, HPS5, HS3ST3B1, HSBP1, HSD17B1, HSD17B7, HSPA8, HSPBP1, HTR1F, HTRA4, HUWE1, HVCN1, HYAL2, ICAM2,
IFITM1, IFITM5, IFRD2, IFT27, IFT81, IGFBP4, IGSF9B, IKBKB, IL17F, IL17RC, IL19, IL27RA, IL32, IL4, INF2, INPP1, INS, INTS6, IP6K2, IP6K3, IPO13, IRGC, ISCA1, ISG15, ISM1,
ITGAM, ITGB2, ITIH5, JADE2, JMJD8, KAT8, KCNE1, KCNE3, KCNF1, KCNG1, KCNJ12, KCNJ13, KCNJ14, KCNK10, KCNQ1, KCNS2, KCNU1, KCP, KCTD17, KDELR3, KDM4E, KDR, KHNYN, KIDINS220, KIF12,
KIF20A, KIF21B, KIF9, KIR2DL2, KIR2DL3, KISS1, KISS1R, KLC1, KLF1, KLF12, KLF16, KLF2, KLF8, KLHDC9, KLHL10, KLHL22, KLHL26, KLHL29, KLHL33, KLHL36, KLK11, KLK12, KLK2, KLK7, KLRG2,
KMT5C, KNTC1, KRT17, KRT35, KRT6A, KRTAP10-8, KRTAP12-1, KRTAP5-1, KRTAP5-3, KRTDAP, KY, LAGE3, LALBA, LAMB2, LARP1B, LARP4, LBX2, LCK, LCN12, LCN2, LCNL1, LDHA, LELP1, LENEP, LEO1,
LFNG, LGALS7B, LGALS9C, LHFPL4, LIF, LIMCH1, LIMK1, LINC01565, LINC02870, LINC02875, LINC02901, LINC03040, LINGO4, LOC100505478, LOC728392, LPCAT2, LRP5L, LRP8, LRPAP1, LRRC19, LRRC31, LRRC37A, LRRC37A2, LRRC37B, LRRC61,
LRRC8E, LRRN2, LST1, LTC4S, LURAP1, LY6D, LYNX1, LYPD2, LYPD3, LYPD4, LYPD5, LYPLAL1, LZIC, MAB21L4, MAD2L1BP, MAGEA11, MAGEA4, MAGEB18, MAGED1, MAML2, MAP1A, MAP1LC3B, MAP1LC3B2, MAP2K1, MAP3K11,
MAP3K12, MAP3K21, MAP7D2, MAPKAPK3, MAPRE1, MAPT, MATCAP2, MATK, MBD6, MBLAC1, MCC, MCOLN1, MCRIP1, MEAK7, MED6, MEMO1, MFSD6, MGAT3, MIDEAS, MIEF2, MISP, MKNK1, MMD2, MOV10L1, MRGPRE,
MRGPRF, MRNIP, MROH1, MROH7, MRPL10, MRPL18, MRPL24, MRPL32, MRPL45, MRPS21, MRPS26, MRPS28, MS4A1, MSI2, MT1A, MT1M, MTA2, MTA3, MTG1, MTMR11, MTMR6, MUC20, MUC4, MUC5B, MXI1,
MXRA5, MYBPH, MYL11, MYL2, MYL7, MYLK3, MYO18B, MYORG, MYPOP, MYRF, NAAA, NAALADL1, NAPRT, NAPSA, NAV2, NBL1, NBPF11, NCKAP5L, NCR2, NCR3, NDE1, NDST3, NDUFA11, NDUFA12, NDUFA7,
NDUFAF3, NECAB2, NEFL, NELL2, NEU4, NEURL2, NF2, NFAM1, NFATC3, NFKB2, NFKBIE, NICOL1, NIF3L1, NISCH, NKAIN3, NKIRAS2, NLRP12, NLRX1, NMRK2, NOD2, NOP10, NOP9, NOS1, NPC1L1, NPEPPS,
NPHP4, NPHS1, NPM1, NPPB, NR1D1, NR3C1, NRBF2, NRCAM, NRGN, NRTN, NSD2, NT5C3B, NT5DC2, NUDT1, NUDT18, NUP98, NUPR1, NUTM1, NXNL1, NXPH1, NYNRIN, OAS2, ODAD2, OGA, OLAH,
OLFM2, OPTN, ORC4, OSBP2, OSBPL5, OSGIN1, OST4, OTOF, OTUD6A, P2RX1, P2RX6, P2RY12, PAICS, PAK6-AS1, PARP16, PCBP4, PCDH20, PCOLCE, PCP2, PDCD1, PDCD7, PDE2A, PDE4DIP, PDE6G, PDE8B,
PDGFRB, PDHX, PDIA2, PDK1, PDLIM2, PDLIM7, PDS5A, PEAK3, PEBP1, PELI1, PEX10, PGD, PHKG1, PHOSPHO1, PHYHIP, PIGM, PIK3CD, PILRA, PILRB, PIP4K2C, PITPNA, PKD1L1-AS1, PKHD1, PKLR, PLAC8,
PLB1, PLBD1, PLCE1, PLEC, PLEKHG4, PLEKHG6, PLIN5, PLPP6, PLTP, PLXNA3, PMP22, PNMA5, PNMT, PNPLA2, PODNL1, POLD1, POLD4, POLDIP3, POLRMT, POMC, POMGNT1, POP4, POU3F1, PPIH, PPIL1,
PPIL3, PPM1A, PPP1R16A, PPP1R1A, PPP2R2C, PPT1, PPT2, PQBP1, PRAF2, PRAM1, PRAMEF1, PRAMEF14, PRDM12, PRDM16, PRKAG1, PRKAG2, PRKAR1B, PRKCI, PRLHR, PRODH2, PRPH2, PRR5L, PRR9, PRRC2A, PRRT1,
PRSS22, PRSS36, PRSS54, PRSS56, PRSS8, PSD4, PSMB6, PTCRA, PTGDR2, PTGDS, PTGFRN, PTGIR, PTMS, PTPA, PTPN11, PTPN14, PTPRA, PTPRS, PTPRT, PURB, PXN, PYCR3, RAB11B, RAB3D, RAB41,
RAB5C, RAB6A, RABGGTB, RAD17, RADIL, RAMP3, RAN, RASAL2, RASAL3, RASGEF1C, RASL10A, RASSF2, RAX2, RBKS, RBM14, RBM14-RBM4, RBMXL3, RBPMS, RBX1, RCE1, RDH13, RELT, RENBP, RFTN1, RGL3,
RGMA, RGN, RGS12, RGS3, RHBDD2, RHBDD3, RHOF, RHOQ, RHOT2, RHOXF1, RHOXF2, RHOXF2B, RIMS2, RIPPLY1, RNF121, RNF213, RNF4, ROS1, RPL12, RPL13A, RPL22, RPL38, RPL5, RPL9, RPS14,
RPS6KA4, RPS6KL1, RPUSD4, RRAS2, RRP36, RRP7A, RSPO4, RSU1, RTN4, RTN4IP1, RTN4R, RUFY2, RUNDC1, RUSC2, S100A13, S100A16, S100A5, SACK1D, SARM1, SART1, SBF1, SCAP, SCARF2, SCGB2A1, SCGB2A2,
SCN1B, SCNN1A, SCO2, SCRIB, SCRN1, SDHD, SDR9C7, SEC14L4, SEC24D, SEC31B, SELENON, SELENOT, SELENOV, SERPINA1, SERPINA3, SERPIND1, SERPINE1, SERPING1, SF3B6, SFXN5, SH2D3C, SH2D4A, SHPRH, SIGIRR, SIGLEC10,
SIGLEC5, SIGLEC7, SIX4, SKAP1, SKIL, SLC10A1, SLC12A4, SLC12A9, SLC13A2, SLC14A1, SLC16A3, SLC17A4, SLC19A3, SLC22A14, SLC22A9, SLC25A22, SLC25A6, SLC26A6, SLC27A1, SLC28A2, SLC29A1, SLC2A11, SLC2A5, SLC30A5, SLC32A1,
SLC35E1, SLC35F3, SLC36A2, SLC38A9, SLC39A11, SLC39A5, SLC43A3, SLC45A4, SLC4A3, SLC5A11, SLC6A17, SLC6A2, SLC6A6, SLC6A9, SLC9A3, SLPI, SLTM, SMAD3, SMAD4, SMAD6, SMAP2, SMARCAD1, SMARCC1, SMC1A, SMG1,
SMIM29, SMN1, SMN2, SNAI1, SNAPC3, SNRPD2, SNTN, SNW1, SNX12, SNX15, SNX21, SOCS4, SOD1, SOD3, SOHLH1, SON, SORL1, SOX13, SP6, SPACA4, SPACA5, SPACDR, SPAG7, SPAG8, SPATA12,
SPATA21, SPATA31C1, SPATA31C2, SPATA31G1, SPATA31J1, SPINK9, SPMIP10, SPMIP6, SPN, SPON2, SPRED2, SPRR2F, SQSTM1, SRCAP, SRMS, SRP19, SRRM4, SRRM5, SRSF1, SSTR5, SSUH2, SSX1, SSX2, SSX2B, SSX3,
SSX4, SSX4B, SSX5, SSX7, ST3GAL5, ST6GALNAC6, STAC3, STAMBP, STAP2, STC1, STC2, STK17A, STK36, STK38, STMN3, STOM, STON1-GTF2A1L, STPG1, STRN4, STX1B, STXBP2, SULT1A2, SULT1C4, SURF6, SVBP,
SYNC, SYNGR1, SYNGR3, SYT12, SYT14, SYT15, TAB1, TACC1, TAF1A, TAF1C, TAF9, TAFA3, TANGO6, TARBP2, TBCC, TBXA2R, TCEA2, TCHP, TCOF1, TCTN1, TECPR2, TEDC1, TEN1, TENT5D, TEX261,
TEX38, TFDP2, TFDP3, TG, TGFBI, THBD, THEMIS, THEMIS2, TINAG, TINAGL1, TINF2, TKTL1, TLCD2, TLE1, TM4SF20, TM4SF5, TMCO5A, TMEM102, TMEM116, TMEM125, TMEM134, TMEM143, TMEM145, TMEM164, TMEM220,
TMEM230, TMEM235, TMEM254, TMEM62, TMEM63A, TMEM63C, TMIGD2, TMSB15B, TNFRSF14, TNFRSF1A, TNFRSF25, TNFRSF6B, TNFSF10, TNFSF12, TNFSF12-TNFSF13, TNIP2, TNK2, TNNI3, TOB2, TOMM40, TOMM40L, TOX3, TP53I11, TPM4, TPSB2,
TPSD1, TRAPPC14, TRAPPC3, TREM2, TRERF1, TRIM26, TRIM52, TRMU, TRPA1, TRPM2, TRPV4, TSC22D4, TSFM, TSPAN16, TSPAN32, TSPO2, TTC39A, TTLL10, TTLL13, TTYH2, TUBA3C, TUBA3E, TUBB2A, TUBB2B, TUBB4A,
TUBGCP5, TUT1, TXNRD2, TYW1, UBA1, UBA3, UBA7, UBC, UBIAD1, UBXN10, UBXN6, UCK2, UCKL1, UCP2, UNC13D, UNC45B, UQCR10, URGCP, URGCP-MRPS24, UROD, USF2, USP16, USP3, USP35, USP36,
USP44, USP5, UTF1, UTP25, VAMP5, VANGL1, VAPA, VASP, VAV1, VGF, VGLL4, VHL, VHLL, VPS13B, VPS13D, VPS25, VPS26A, VPS28, VSTM1, VSX1, VTN, WDR1, WDR13, WDR19, WDR70,
WDR83, WNT2B, WNT8B, WWOX, XAB2, XCL1, XKRX, XPC, XPNPEP3, XPO7, XPOT, YES1, YIF1B, YPEL1, ZBED5, ZBP1, ZBTB16, ZBTB40, ZBTB42, ZBTB9, ZFP14, ZFP42, ZFP69, ZIK1, ZIM3,
ZMIZ2, ZMYND10, ZNF146, ZNF165, ZNF17, ZNF182, ZNF200, ZNF333, ZNF385A, ZNF507, ZNF518A, ZNF558, ZNF561, ZNF606, ZNF638, ZNF703, ZNF784, ZNF790, ZNF843, ZNF875, ZNHIT6, ZPBP2, ZSCAN10, ZSWIM5

Gene list: SREBF2
sterol regulatory element binding transcription factor 2. This gene encodes a member of the a ubiquitously expressed transcription factor that controls cholesterol homeostasis by regulating transcription of sterol-regulated genes. The encoded protein contains a basic helix-loop-helix-leucine zipper (bHLH-Zip) domain and binds the sterol regulatory element 1 motif. Alternate splicing results in multiple transcript variants. [provided by RefSeq, Jul 2013] (NCBI Entrez Gene Database, 6721)
Link: http://www.ncbi.nlm.nih.gov/gene/6721
